# Dehydration_Hypothalamus_GSE3110

Organism: Homo sapiens
Source: Harmonizome dataset GEO Signatures of Differentially Expressed Genes for Diseases
Set type: disease perturbation
Association: gene-disease associations by differential expression of gene following disease perturbation
Measurement: gene expression by microarray

Increased expression (300):
ABCA7, ACOT9, PRAF2, GDE1, ANKRD46, HSD17B12, ARHGDIB, SLC45A1, DAD1, NPDC1, MBOAT7, CTBP1, AARS1, F2R, MFSD1, ATF4, DHCR24, YARS1, CLTC, EIF3C, ACSL5, MTCH2, TMEM248, FHIP1B, PAFAH1B1,
DYNLL2, SLC20A1, PITRM1, NAA20, CDIPT, POLR2G, PIGX, ALK, ATP6V1F, REEP5, PSMC2, BCKDHB, SYT5, PIP4P1, GSTO1, RUNDC3A, METAP2, SQLE, TMX1, METTL22, TIMM23, WDR1, EIF4G2, REXO2, DUSP22,
ZDHHC13, YWHAZ, PSMC3, SEC61A2, PIGK, PSMC1, CD63, TOMM20, CLPTM1L, PRKCSH, ATRAID, OXR1, ATP1B1, BCL7B, PCP4, P4HTM, PLK2, SLC7A5, BICD2, MRPL41, GARS1, UQCRQ, PSMA6, LMO2, HSPA5,
DDIT3, JAGN1, CALR, SCAMP1, ASNS, EMC6, VDAC2, CHAC1, GNG3, MINPP1, YWHAG, APBB1, PRDX5, UQCRC1, PDCD6, CHCHD6, DACT2, HSPE1, PPP2CB, BCCIP, STARD3NL, SH3BGRL3, PDIA6, MAGED1, FAM174A,
SLC17A6, PCYT2, DYM, STRAP, ERCC1, MAP6, AP2M1, CHPF, MAPT, MEA1, PFKP, PSMD6, MRPL38, ATP1A1, RELL2, AUH, CREB3L1, SKIC8, UCHL1, HTRA1, BAP1, SAP18, TTPAL, MLLT11, POMP,
TUBB2B, COPB1, PMVK, SHMT2, EIF1B, NDUFA12, RNF128, DNM1, TAF10, RAB28, TCEAL9, OCEL1, NEK6, UBE2L3, C1GALT1C1, LARP1, CD164, HDLBP, ARMCX2, PCBP1, PLBD2, MRPS23, NTAN1, SAR1A, VAMP4,
FKBP1A, ARPC3, CCDC6, RNF126, FADS3, PITPNA, PACC1, BCAT1, E2F6, L1CAM, PPP1CA, CYTH2, VCP, DENND3, DDAH1, SLC25A5, SMYD4, RTN2, IRGQ, SLC25A22, MAP1LC3A, GBE1, TIMM8B, MRPL22, TPD52L1,
MFN2, PSPH, ENTPD6, CAND1, ZNF180, CYB561, UBE2D3, NEU2, ATP6V0E2, GUK1, CSTB, DYNLL1, SYP, TMEM9B, TMBIM4, TSEN15, SLC71A1, GDI1, HCFC1R1, PPP1R11, MRPL53, VDAC3, CALB2, MRPS18A, DYNC1H1,
SLC1A4, GTF2E2, SRI, CD151, UBE2J1, ATP6V0D1, EDF1, TLE1, NDUFV3, TMED10, NOP10, SDCBP, SLC25A12, MORF4L2, HRAS, GPR158, DNAJC3, PPA2, BSCL2, WBP11, ARPC5, SCARB2, IP6K2, STK39, SERGEF,
MMD, NRSN1, PSME3, PRDX2, ATP5MC3, VGF, ADIPOR1, DYSF, STXBP1, ATP6V0C, PRKAR1B, PSMD1, ALDH1L2, SEC61A1, CBL, COX6A1, ELOF1, UBE2A, GAS2L1, TUBB2A, IGF2R, NDUFB11, CDHR2, AP2A2, HADHB,
TM2D3, VPS35, OSTC, PSMD2, NDFIP2, GLT8D1, TRPC4, ERCC8, SLC22A15, PHTF1, CREM, PDIA4, CDKN2D, BTBD6, TIMM8A, PEA15, PITPNB, TMEM230, APMAP, OGFOD1, TXN, RPP25L, DNAJC6, NUDC, TIMM13,
COPS9, PGP, MAST1, IGSF3, ALDOA, PROCR, FEM1A, CITED2, GPR162, ATG16L1, TIMM9, NEDD8, CTPS2, FAHD2B, EIF6, WDR12, BCAP31, SLC25A39, NDUFB2, SMPD1, TMEM165, ANAPC5, NDUFB9, EEF1E1, BUB3

Decreased expression (300):
EIF3E, EDNRB, SLC35B3, COMMD8, MTMR9, UBN2, ATRN, ALDH6A1, ECHDC1, FADS1, LUC7L2, GKAP1, NARS2, ADH5, GTF3C6, UQCR11, RPS4Y1, HNRNPR, TCF25, AP3M2, HIPK2, WDR6, PHTF2, ZNF292, PHPT1,
MCEE, CASP8AP2, RNPC3, NUDT9, RBM5, TOMM22, ADGRB2, ME3, RASAL2, HEMK2, UTP25, HAT1, SH3BGRL, SORD, DMAC2, FAM114A2, HNRNPM, MLLT3, UHRF2, REV3L, GLUD1, HINT2, MMD2, GGH, HDAC2,
THNSL2, EIF2AK1, FBRSL1, NTSR2, ING4, RSF1, CEP20, MAN2A2, RPL4, LDB1, LIX1, TSNAX, FNDC5, PRPF4, CCDC80, CDC42SE2, SHROOM2, ATXN2, DOCK7, L3MBTL2, CDC5L, TRAPPC12, GLOD4, LHPP, PNN,
PGPEP1, NDUFA6, USP1, TMEM176A, TUT4, EI24, RB1CC1, WDFY1, DSTYK, TMEM161A, FLRT3, AMD1, SVIP, RPL21, SRP72, RLBP1, UBE2E3, GCSH, MSL2, OXCT1, APPL2, CSTF2T, EIF4EBP2, CD302, RPS5,
TJP2, ETFRF1, PRKRA, MED23, SRPK2, CCDC127, UGP2, PRIM2, RPAP3, THYN1, FLYWCH1, FAM227A, CCNG2, ERLIN2, NCOA4, RPS16, NDUFB10, CAMK2N1, MCCC2, TCERG1, ORC5, CA5B, GSTA3, TSPAN7, KLHL7,
NIT2, RPS26, MAGT1, DYNLT2B, POLR3E, MINDY2, AHCYL1, MARF1, PALS1, RAMP1, RAB12, UPF3B, HSD17B4, PRPSAP2, SPATA7, PYGB, TTYH1, NEMF, HIBCH, ADGRA1, RBM39, POLR2B, METTL5, PCM1, TTC8,
RPL8, BCKDHA, ARHGAP5, NXF1, NT5DC1, RPL7L1, SLC30A6, SQOR, MATR3, SHARPIN, PCED1B, PQBP1, RPE, DIMT1, PPP2R1B, CLIP4, ZSCAN12, RBFA, BABAM2, ABCF2, FBXW4, RWDD2A, MANBA, TTC33, TIMM22,
SRSF11, AMPD3, DLG1, FBXW9, MACROD1, HBP1, FAM120C, TMEM164, PFDN5, SSR3, CCDC62, ZNFX1, SERPINE2, PHKB, PRR14L, RPS3, NCOR1, FAT1, TCP11L2, RPL11, ITM2C, CHGB, ZNF445, GAMT, COPS8,
TMEM144, NONO, ATAT1, HIBADH, LRRC4C, ZNF281, CTC1, TRUB2, LIAS, PCBD2, KDM5A, DSTN, PHACTR1, USP20, EIF3M, LTO1, FN3KRP, RPL12, TRAFD1, DDX6, ERGIC2, GCC2, MTCL2, SEZ6, DHX36,
ZNF414, ZBTB41, SLC41A1, HSBP1, LIMD2, UBE2QL1, RRAGC, NANP, RPL26, RDX, COL11A2, RAF1, CDC42EP4, PSEN1, ZFYVE16, NUB1, PDCD11, BRD3, SUCLG2, CXXC4, GZF1, ANTKMT, CNOT2, SATB1, USP33,
FAM171B, SORL1, ZCCHC7, RPS19, CPSF6, BOLA1, PHF14, LENG8, NACA, RPL35, GPC4, PDCD4, UTP6, SDHA, ORMDL2, PHIP, RPS2, CSF3R, CHMP4B, RPL18, PPP2R3A, CHPT1, ARL4D, CKB, PFDN1,
SLA, HNRNPU, ZBTB7C, ZBTB20, NMRAL1, MICAL3, PDLIM1, HHATL, PLCH1, MLC1, RPL13A, DDX51, RGS2, S100A16, AURKAIP1, PABPN1, CSPP1, EXD2, CLEC2L, ARL1, PNMA8B, GFPT1, IVD, KLHL12, PYCR2

Study: GSE3110
Link: http://www.ncbi.nlm.nih.gov/geo/query/acc.cgi?acc=GSE3110
